Organism: Homo sapiens
Source: DGIdb

Targets (5):
- GALNT18 (polypeptide N-acetylgalactosaminyltransferase 18): PharmGKB
- HLA-DRB1 (major histocompatibility complex, class II, DR beta 1): PharmGKB
- CD69 (CD69 molecule): PharmGKB
- IL6R (interleukin 6 receptor): immunotherapy, inhibitor; ChEMBL, MyCancerGenome, TEND, TTD, TdgClinicalTrial
- FCGR3A (Fc gamma receptor IIIa): PharmGKB

Compound: TOCILIZUMAB
